Organism: Mus musculus
Source: miEAA, miRBase Seed family mature

microRNAs (1):
mmu-miR-6407

microRNA set: GGCUGUC
